GO term: GDF15-GFRAL signaling pathway
Species: Mus musculus
Database: Gene Ontology annotations
Description: The series of molecular signals initiated by GDF15 binding to GFRAL coreceptor, triggering RET autophosphorylation and activation, in response to stress.
Identifier: GO:0160144
Parent terms: is a cellular response to stress; is a glial cell-derived neurotrophic factor receptor signaling pathway
Aspect: biological process
Evidence codes: IBA biological aspect of ancestor; IDA direct assay; IEA electronic annotation; IMP mutant phenotype; ISO sequence orthology; ISS sequence or structural similarity

Genes annotated directly (6):
- Atf4 (activating transcription factor 4): acts upstream of or within, ISO
- Ddit3 (DNA-damage inducible transcript 3): acts upstream of or within, ISO
- Gdf15 (growth differentiation factor 15): involved in, IMP PMID:31875646; IDA PMID:32723474; IDA PMID:33593916; IDA PMID:35202387; 4 more
- Gfral (GDNF family receptor alpha like): involved in, IMP PMID:31875646; IDA PMID:32723474; IDA PMID:33593916; IDA PMID:35202387; 3 more
- Mmp14 (matrix metallopeptidase 14 (membrane-inserted)): acts upstream of or within, ISO
- Ret (ret proto-oncogene): involved in, IEA; ISO
